Organism: Homo sapiens
Source: Probes & Drugs

Targets (5):
- CYP2C19 (cytochrome P450 family 2 subfamily C member 19): biochemical pActivity 4.9
- KMT2A (lysine methyltransferase 2A): biochemical pActivity 4.4
- LEF: biochemical pActivity 4.9
- MEN1 (menin 1): biochemical pActivity 4.4
- RECQL (RecQ like helicase): biochemical pActivity 5.2

Compound: LEVOCARNITINE PROPIONATE
